HRI-mediated signaling
Sus scrofa, Gene Ontology annotations

A series of reactions in which a signal is passed on to downstream proteins within the cell via HRI (also known as EIF2AK1), an intracellular protein kinase that is activated by stress signals, such as heme deficiency, oxidative stress, osmotic shock, mitochondrial dysfunction and heat shock.

Identifier: GO:0140468
Synonyms: EIF2AK1-mediated signaling
Parent terms: is a integrated stress response signaling
Aspect: biological process
Evidence codes: IBA biological aspect of ancestor; IEA electronic annotation; ISS sequence or structural similarity

Genes annotated directly (2):
- DELE1 (DAP3 binding cell death enhancer 1): involved in, IBA; IEA
- EIF2S1 (eukaryotic translation initiation factor 2 subunit alpha): involved in, ISS; IEA

Genes annotated directly: involved in, IEA (5):
ATF4, EIF2AK1, KCMF1, OMA1, UBR4
